Organism: Homo sapiens
Source: ChEA3 tissue library, prostate
Content: genes co-expressed with the factor in samples of this tissue

Co-expressed genes (300):
CDK2AP2P2, OR8A1, PTGER4P2, GLTPD2, CDKN2D, USP5, UNC119B, TIGD3, TP53TG3, MLLT10P1, APLP1, MICU1, VN1R93P, ARF3, AF277315.13, RPS2, RP11-111F5.2, ALDH9A1, PNMA6B, ECHS1, RP11-554D14.4, DIRAS1, SPDYC, ACO2, SLAIN1,
GCHFR, TIMELESS, RP11-216L13.17, CTAG2, SPATA2L, HADH, ACADS, VN1R85P, MAGEE1, HOXC13, SPIN2B, OGDH, CERS1, PEX5, AF131216.1, RP11-187C18.3, PEX19, LAGE3, PFKM, GARIN5A, TPI1P2, DUX4L35, UBQLN2, THNSL1, HCN2,
HTR2C, TMEM183A, RPA1, PHYH, RP11-71B7.1, CHPT1, SNAP47, STUB1, ARL6IP1, RP11-262H14.5, SDSL, ATP6V1A, AC007325.4, FH, ATP5MF-PTCD1, OR8Q1P, NDUFS2, CHLSN, IQSEC2, DCTN3, CCDC87, RP11-402P6.15, CDKN1B, RPLP0, ATP5F1B,
VN1R108P, CS, XAGE1A, H2AZ2, PCCB, VENTXP5, GLE1, EEF1G, TP53TG3B, PXMP2, MRFAP1, DYNLRB2, MAGEA2B, IRX5, ERAL1, CDRT15P10, NAP1L3, RP11-266L9.4, ABHD10, HMCES, ATPAF1, MLF2, AMHR2, NDUFV1, TRIM28,
DARS2, DGKQ, GPAA1, MAGEC2, EID2, RP13-177J6.1, RP13-177J6.2, HSDL1, MAGEA3, VMO1, CHEK2P2, PARD6A, ZNF837, SDHC, FMC1-LUC7L2, TRIM49C, CALM3, C5orf24, BBS10, C19orf81, STRAP, MLLT10P2, AIFM1, TSLIG3B, AF146191.6,
ALDH3A2, MAGEA6, PRDX2, PANX3, OOSP1P2, EID1, IARS2, ECH1, THAP10, PACSIN1, SWI5, YWHAE, RPS2P5, MEPCE, RGS9BP, RP11-496I2.5, KCTD17, GHITM, TSPYL1, CH507-210P18.3, PEX39, CITED2, FRG1JP, HNRNPA1, TRIM48,
RP11-554D14.2, ARF5, SPEF1, XAGE1B, NOA1, MAGEF1, FXR2, THAP8, KRAS, IMMT, ARPC1A, ENTREP2, ISOC1, IPO8, EDA, TOMM20, CSRNP2, RARRES2P1, PIGS, H3-3A, GFY, CTBP2P1, DENND1C, ADCK2, RHBDD2,
RPL4, TMEM106C, CDIP1, FOXO1B, NEK2, MAFB, PHTF2, EIF4H, ELK1, UBL3, CRIP1P3, SLC25A1, SPATA20, FOXD4, MDH2, TAF6L, NUP133, XRCC6, RP11-738O11.13, AP1M2, NECAP1, COX6A1, GSS, C19orf73, MLF1,
KIF3B, FANCF, MOSPD3, TREHP1, TMBIM6, RP11-432M8.9, CSPG5, SSX9P, PDX1, ATIC, C17orf100, PAPSS1, FYTTD1, DCAF12, BORCS6, RP11-313M3.1, EIF2AK1, HDAC2, RP13-16H11.9, SLC25A11, UBE2S, CYP2C19, VCX3A, HSDL2, IMPDH2,
TMEM187, NKIRAS2, TSPYL4, MBD3L2, SRP9P1, CSAG3, CCDC126, RP11-15K19.2, CCT2, TRIM49B, DGCR6L, RBM15B, NUP62CL, CASKIN1, POLD2, GTF2A1, ADAM11, DLST, ZNHIT2, NUP210, MB, TP53TG3F, FAM174A, PARP1, GPR37,
RP11-1217F2.22, CTAG1B, IGHV3-36, MTPN, MYO5BP2, GDF1, DNAL4, MTFR1, ODAD3, VAMP7, HNRNPA1P16, CHMP7, SURF1, WDR88, R3HCC1, ARL3, CENPH, PNMA6A, ACAT1, TST, NAA38, TXNRD3, SLC43A2, DUX4L37, DPCD,
KLHL9, FDXR, CSAG1, LTAP1, HNRNPA0, BRME1, MAPK8IP1, RTL6, RPL29, GET1, BEX3, PRAF2, PRDM12, HNRNPL, ZNF287, CMC4, RTN3, BEX2, CYP2C18, VN1R42P, CDK5, TUBB4B, CLRN3, PRR7, CAT

Transcription factor: ARID3C (AT-rich interaction domain 3C)
